Organism: Mus musculus
Source: Gene Ontology annotations
Aspect: biological process
Evidence codes: IBA biological aspect of ancestor; IDA direct assay; IEA electronic annotation; IGI genetic interaction; IMP mutant phenotype; ISO sequence orthology; ISS sequence or structural similarity

Genes annotated directly (22):
- Actr3 (ARP3 actin-related protein 3): involved in, ISO; IEA
- Cdk5 (cyclin dependent kinase 5): acts upstream of or within, IGI with Aatk PMID:22573681
- Cdkl3 (cyclin dependent kinase like 3): acts upstream of or within, IMP PMID:20347982; ISO | involved in, IBA; IEA
- Cit (citron): involved in, IDA (part of negative regulation of cell differentiation) PMID:17488780
- D130043K22Rik (RIKEN cDNA D130043K22 gene): acts upstream of or within, ISO PMID:28334068
- Dip2b (disco interacting protein 2 homolog B): involved in, IMP PMID:32153366
- Draxin (dorsal inhibitory axon guidance protein): acts upstream of or within, IDA PMID:20621059
- Ifrd1 (interferon-related developmental regulator 1): acts upstream of or within, IGI with Ngf PMID:18052984
- Mag (myelin-associated glycoprotein): involved in, ISS; ISO; IEA
- Map2 (microtubule-associated protein 2): involved in, IMP (occurs in sensory neuron of dorsal root ganglion) PMID:28426968; ISO
- Mt3 (metallothionein 3): involved in, ISS; IEA; ISO
- Nrp1 (neuropilin 1): acts upstream of or within, IGI with Sema3a (negatively regulates axon extension) PMID:12852851
- Ntn1 (netrin 1): acts upstream of or within, IDA PMID:10704383
- Ptprs (protein tyrosine phosphatase receptor type S): involved in, IMP PMID:19780196
- Rnf6 (ring finger protein (C3H2C3 type) 6): acts upstream of or within, IGI with Limk1 (negatively regulates axon extension) PMID:16204183; IMP (negatively regulates axon extension) PMID:16204183
- Rtn4 (reticulon 4): involved in, IMP PMID:20573699; ISO; IEA; ISS PMID:10667797
- Rtn4r (reticulon 4 receptor): involved in, IDA PMID:22923615
- Sema3a (sema domain, immunoglobulin domain (Ig), short basic domain, secreted, (semaphorin) 3A): acts upstream of or within, IDA (negatively regulates axon extension) PMID:12852851; IGI with Nrp1 (negatively regulates axon extension) PMID:12852851 | involved in, ISO
- Sema3g (sema domain, immunoglobulin domain (Ig), short basic domain, secreted, (semaphorin) 3G): involved in, IDA (occurs in sympathetic nervous system) PMID:16098142
- Sema4f (sema domain, immunoglobulin domain (Ig), TM domain, and short cytoplasmic domain): acts upstream of or within, ISO (negatively regulates axon extension) PMID:10051670
- Slit2 (slit guidance ligand 2): acts upstream of or within, IDA (occurs in main olfactory bulb) PMID:12879062
- Tnr (tenascin R): acts upstream of or within, IDA (negatively regulates axon extension) PMID:16831557

Genes annotated directly: involved in, ISO (7):
Arhgap4, Ccr5, Cdh1, Hdac6, Sema6c, Sema6d, Trim46

Further genes annotated to more specific terms (8):
Wnt3a, Wnt5a, Slit1, Sema3f, Wnt3, Plxna3, Sema5a, Ryk

GO term: negative regulation of axon extension
Any process that stops, prevents, or reduces the frequency, rate or extent of axon outgrowth.
Identifier: GO:0030517
Synonyms: down regulation of axon extension; down-regulation of axon extension; downregulation of axon extension
Parent terms: is a negative regulation of cell growth; is a regulation of axon extension; is a negative regulation of developmental growth; is a negative regulation of axonogenesis
Regulates: negatively regulates axon extension
Child terms with annotated genes: negative regulation of axon extension involved in regeneration (2); negative regulation of axon extension involved in axon guidance (11)
